Relations of Homo sapiens TAF6L in curated interaction databases, through Pathway Commons

TAF6L interacts with AK6 (IntAct/HPRD) [PMID 9674425, 11406595, 11564863, 12601814, 28514442]; AOC3 (BioGRID) [PMID 33961781]; AR (BioGRID) [PMID 33640491]; ARMC5 (BioGRID) [PMID 33961781]; ATXN7 (IntAct/BioGRID) [PMID 24981860, 28514442, 33961781]; ATXN7L2 (BioGRID) [PMID 24981860]; ATXN7L3 (IntAct/BioGRID) [PMID 24981860, 27601583, 33961781]; ATXN7L3B (BioGRID) [PMID 27601583]; BAG5 (BioGRID) [PMID 33961781]; BRD4 (BioGRID) [PMID 32416067]; CCDC8 (BioGRID) [PMID 24711643]; CCNF (BioGRID) [PMID 36114006]; CDH23 (BioGRID) [PMID 33961781]; CDK8 (IntAct/BioGRID) [PMID 29568061]; CHRNB2 (BioGRID) [PMID 33961781]; CIAO2A (BioGRID) [PMID 33961781]; CREBBP (BioGRID) [PMID 18400184]; CTLA4 (BioGRID) [PMID 33961781]; D2HGDH (BioGRID) [PMID 33961781]; DDX19A (HPRD) [PMID 16189514]; DVL2 (BioGRID) [PMID 36398662]; EDC4 (BioGRID) [PMID 24981860]; ELAPOR1 (BioGRID) [PMID 33961781]; ENY2 (BioGRID) [PMID 24981860, 35271311]; ESR1 (IntAct/BioGRID) [PMID 31527615].
TAF6L interacts with ESR2 (BioGRID) [PMID 29509190]; EXOSC6 (HPRD) [PMID 15231747]; FBLN5 (BioGRID) [PMID 33961781]; H3-4 (BioGRID) [PMID 20850016]; H3C1 (IntAct/BioGRID) [PMID 29568061]; H3C10 (IntAct/BioGRID) [PMID 29568061]; H3C11 (IntAct/BioGRID) [PMID 29568061]; H3C12 (IntAct/BioGRID) [PMID 29568061]; H3C2 (IntAct/BioGRID) [PMID 29568061]; H3C3 (IntAct/BioGRID) [PMID 29568061]; H3C4 (IntAct/BioGRID) [PMID 29568061]; H3C6 (IntAct/BioGRID) [PMID 29568061]; H3C7 (IntAct/BioGRID) [PMID 29568061]; H3C8 (IntAct/BioGRID) [PMID 29568061]; H4C1 (BioGRID) [PMID 30804502]; H4C11 (BioGRID) [PMID 30804502]; H4C12 (BioGRID) [PMID 30804502]; H4C13 (BioGRID) [PMID 30804502]; H4C14 (BioGRID) [PMID 30804502]; H4C15 (BioGRID) [PMID 30804502]; H4C16 (BioGRID) [PMID 30804502]; H4C2 (BioGRID) [PMID 30804502]; H4C3 (BioGRID) [PMID 30804502]; H4C4 (BioGRID) [PMID 30804502]; H4C5 (BioGRID) [PMID 30804502].
TAF6L interacts with H4C6 (BioGRID) [PMID 30804502]; H4C8 (BioGRID) [PMID 30804502]; H4C9 (BioGRID) [PMID 30804502]; HDAC1 (IntAct/BioGRID) [PMID 27173435]; HGS (HPRD) [PMID 16189514]; HLA-DPA1 (BioGRID) [PMID 26186194, 33961781]; HSPA8 (IntAct/BioGRID) [PMID 28514442, 33961781]; INS (BioGRID) [PMID 32457219]; KAT14 (BioGRID) [PMID 24981860]; KAT2A (IntAct/BioGRID/HPRD) [PMID 11406595, 24981860, 28514442, 31753913, 33961781]; KAT2B (IntAct/BioGRID/HPRD) [PMID 9674425, 9885574, 11564863, 12601814, 24981860, 28514442 and 2 more]; KCNE3 (BioGRID) [PMID 33961781]; KLF6 (IntAct/BioGRID) [PMID 35140242]; KLHL14 (BioGRID) [PMID 33961781]; LDLRAD1 (BioGRID) [PMID 33961781]; LOXL4 (BioGRID) [PMID 33961781]; MAD2L2 (BioGRID) [PMID 30154076]; MAMDC4 (BioGRID) [PMID 33961781]; MANSC1 (BioGRID) [PMID 33961781]; MBIP (BioGRID) [PMID 24981860]; MED23 (IntAct/BioGRID) [PMID 25281560]; MICAL3 (IntAct) [PMID 27528609]; MKI67 (IntAct/BioGRID) [PMID 26949251]; MYC (IntAct/BioGRID) [PMID 30415952, 35140242]; MYH3 (BioGRID) [PMID 33961781].
TAF6L interacts with MYH4 (BioGRID) [PMID 33961781]; MYH7 (BioGRID) [PMID 33961781]; MYOG (IntAct/BioGRID) [PMID 21988832]; NAAA (BioGRID) [PMID 33961781]; NTRK1 (BioGRID) [PMID 25921289]; NUBP2 (BioGRID) [PMID 33961781]; OPALIN (BioGRID) [PMID 33961781]; PARP1 (BioGRID) [PMID 35013556]; PASK (BioGRID) [PMID 24778252]; PCDHB11 (BioGRID) [PMID 33961781]; PCDHB3 (BioGRID) [PMID 33961781]; PCDHB7 (BioGRID) [PMID 33961781]; PCDHGC4 (BioGRID) [PMID 33961781]; PFDN5 (IntAct/BioGRID) [PMID 32296183]; PRKN (BioGRID) [PMID 35509820]; PYGM (BioGRID) [PMID 33961781]; RFX3 (IntAct/BioGRID) [PMID 27173435]; RHOBTB1 (BioGRID) [PMID 31871319]; RNF123 (BioGRID) [PMID 29676528]; SF3B3 (BioGRID/HPRD) [PMID 11406595, 11564863, 12601814, 35271311]; SF3B5 (BioGRID) [PMID 35271311]; SGF29 (IntAct/BioGRID) [PMID 24981860, 26496610, 28514442, 33961781]; SLC31A1 (BioGRID) [PMID 33961781]; SOX2 (IntAct/BioGRID) [PMID 23667531]; SPINT2 (IntAct/BioGRID) [PMID 26186194, 28514442, 33961781].
TAF6L interacts with STIP1 (IntAct/BioGRID) [PMID 28514442, 33961781]; STX11 (IntAct/BioGRID/HPRD) [PMID 16189514]; SUPT20H (IntAct/BioGRID) [PMID 24981860, 28514442, 33961781]; SUPT3H (IntAct/BioGRID/HPRD) [PMID 9674425, 11406595, 11564863, 12601814, 24981860, 28514442 and 1 more]; SUPT7L (IntAct/BioGRID/HPRD) [PMID 11564863, 24981860, 28514442, 33961781]; TADA1 (IntAct/BioGRID/HPRD) [PMID 11564863, 24981860, 26186194, 28514442, 33961781]; TADA2A (BioGRID/HPRD) [PMID 9674425, 24981860]; TADA2B (IntAct/BioGRID) [PMID 24981860, 26186194, 28514442, 33961781]; TADA3 (IntAct/BioGRID/HPRD) [PMID 9674425, 11406595, 11564863, 24981860, 26186194, 28514442 and 1 more]; TAF10 (IntAct/BioGRID/HPRD) [PMID 9674425, 11406595, 11564863, 12601814, 17643375, 19114550 and 3 more]; TAF12 (IntAct/BioGRID/HPRD) [PMID 9674425, 11406595, 11564863, 12601814, 24981860, 28514442 and 2 more]; TAF2 (HPRD) [PMID 11406595, 12601814]; TAF4 (HPRD) [PMID 11406595, 12601814]; TAF5 (HPRD) [PMID 11406595, 12601814]; TAF5L (IntAct/BioGRID/HPRD) [PMID 9674425, 11406595, 11564863, 12601814, 24981860, 28514442 and 1 more]; TAF6 (HPRD) [PMID 11406595, 12601814]; TAF9 (IntAct/BioGRID/HPRD) [PMID 9674425, 11406595, 11564863, 12601814, 16713569, 24981860 and 4 more]; TAF9B (IntAct/BioGRID) [PMID 24981860, 25416956, 28514442, 32296183, 33961781]; TERF2IP (BioGRID) [PMID 34079125]; TP53BP1 (IntAct/BioGRID) [PMID 29656893]; TRIM67 (BioGRID) [PMID 36215168]; TRMU (BioGRID) [PMID 33961781]; TRRAP (IntAct/BioGRID/HPRD) [PMID 11406595, 11564863, 12601814, 24981860, 28514442, 33961781 and 1 more]; TUSC2 (BioGRID) [PMID 33961781]; UBQLN4 (HPRD) [PMID 16713569].
TAF6L interacts with USP22 (IntAct/BioGRID) [PMID 19615732, 24981860, 35271311]; USP27X (BioGRID) [PMID 24981860]; USP51 (BioGRID) [PMID 24981860]; VCP (BioGRID) [PMID 23383273]; WDR37 (BioGRID) [PMID 24981860]; XYLT2 (IntAct/BioGRID) [PMID 27173435]; YEATS2 (BioGRID) [PMID 24981860]; ZZZ3 (BioGRID) [PMID 24981860].
TAF6L is affected by zinc atom (IntAct) [PMID 11564863, 14681455, 15115762, 18206972, 18250150, 18936164 and 8 more].
TAF6L is in a complex with ADA (CORUM) [PMID 26468280]; ATXN7 (IntAct/CORUM) [PMID 9603525, 10373431, 10591645, 11564863, 12601814, 14681455 and 14 more]; ATXN7L1 (CORUM) [PMID 26468280]; ATXN7L2 (CORUM) [PMID 26468280]; ATXN7L3 (IntAct/CORUM) [PMID 11564863, 14681455, 15115762, 18206972, 18250150, 18838386 and 10 more]; ENY2 (IntAct/CORUM) [PMID 11564863, 14681455, 15115762, 18206972, 18250150, 18838386 and 9 more]; KAT2A (IntAct/CORUM) [PMID 9603525, 10373431, 10591645, 11564863, 12601814, 14681455 and 15 more]; KAT2B (IntAct/CORUM) [PMID 9674425, 9880483, 9885574, 10637607, 11564863, 14681455 and 13 more]; SAP130 (CORUM) [PMID 18838386]; SF3B3 (IntAct/CORUM) [PMID 9603525, 10373431, 10591645, 11564863, 12601814, 14681455 and 13 more]; SF3B5 (IntAct) [PMID 11564863, 14681455, 15115762, 18206972, 18250150, 18936164 and 8 more]; SGF29 (IntAct/CORUM) [PMID 11564863, 14681455, 15115762, 18206972, 18250150, 18838386 and 10 more]; SUPT20H (IntAct/CORUM) [PMID 11564863, 14681455, 15115762, 18206972, 18250150, 18838386 and 10 more]; SUPT3H (IntAct/CORUM) [PMID 9603525, 9674425, 9880483, 9885574, 10373431, 10591645 and 20 more]; SUPT7L (IntAct/CORUM) [PMID 11564863, 14681455, 15115762, 18206972, 18250150, 18838386 and 10 more]; TADA1 (IntAct/CORUM) [PMID 11564863, 14681455, 15115762, 18206972, 18250150, 18838386 and 9 more]; TADA2A (IntAct/CORUM) [PMID 9674425, 9880483, 9885574, 10637607, 14681455, 17694077]; TADA2B (IntAct/CORUM) [PMID 11564863, 14681455, 15115762, 18206972, 18250150, 18838386 and 10 more]; TADA3 (IntAct/CORUM) [PMID 9603525, 9674425, 9880483, 9885574, 10373431, 10591645 and 20 more]; TAF10 (IntAct/CORUM) [PMID 9603525, 9674425, 9880483, 9885574, 10373431, 10591645 and 20 more]; TAF12 (IntAct/CORUM) [PMID 9603525, 9674425, 9880483, 9885574, 10373431, 10591645 and 20 more]; TAF13 (CORUM) [PMID 10591645]; TAF2 (CORUM) [PMID 9603525, 10373431, 10591645, 12601814, 15115762, 15899866]; TAF4 (CORUM) [PMID 9603525, 10373431, 10591645, 12601814, 15115762, 15899866]; TAF5 (CORUM) [PMID 9603525, 10373431, 10591645, 12601814, 15115762, 15899866].
TAF6L is in a complex with TAF5L (IntAct/CORUM) [PMID 9603525, 9674425, 9880483, 9885574, 10373431, 10591645 and 20 more]; TAF6 (CORUM) [PMID 9603525, 10373431, 10591645, 12601814, 15115762, 15899866]; TAF7 (CORUM) [PMID 9603525, 10373431, 10591645, 12601814, 15115762, 15899866]; TAF9 (IntAct/CORUM) [PMID 9603525, 9674425, 9880483, 9885574, 10373431, 10591645 and 20 more]; TAF9B (CORUM) [PMID 15899866, 26468280]; TRRAP (IntAct/CORUM) [PMID 9603525, 9674425, 9880483, 9885574, 10373431, 10591645 and 20 more]; USP22 (IntAct/CORUM) [PMID 11564863, 14681455, 15115762, 18206972, 18250150, 18838386 and 10 more].